Organism: Escherichia coli K-12
Source: Gene Ontology annotations
Aspect: molecular function
Evidence codes: IBA biological aspect of ancestor; IDA direct assay; IEA electronic annotation

Genes annotated directly (1):
- nudB: enables, IDA PMID:17698004; IEA; IBA

GO term: dihydroneopterin triphosphate pyrophosphohydrolase activity
Catalysis of the reaction: dihydroneopterin triphosphate = dihydroneopterin phosphate + diphosphate.
Identifier: GO:0019177
Parent terms: is a pyrophosphatase activity
